# Thrombocytopenia

Organism: Homo sapiens
Source: Harmonizome dataset DISEASES Text-mining Gene-Disease Association Evidence Scores 2025
Set type: disease
Association: gene-disease associations from automated text-mining of biomedical literature
Measurement: association by text-mining

A blood platelet disease characterized by low a platelet count in the blood. (Human Disease Ontology, DOID_1588)

Genes (1970):
PF4, THPO, F3, ADAMTS13, F2, MPL, VWF, GPT, PF4V1, ITGA2B, CRP, CSF3, GP1BA, ALB, IL6, CD4, SELP, HP, CD8A, CD34, CD19, TNF, IFNG, ITGB3, IFNA1,
SERPINC1, JAK2, FCGR2A, IL2, GPT2, IL10, CD38, THBD, IL1B, WAS, ACE2, RUNX1, FLT3, KIT, EPO, BCL2L1, GP9, APOH, CSF2, BTK, BCL2, ABL1, ANKRD26, GP6, TP53,
CD5, MYH9, GATA1, CD46, ASXL1, CXCL8, FCGR3A, MTOR, CD33, F7, C3, IL11, JAK1, CD274, GP1BB, IFNA2, IL3, CFH, CKMT2, CKMT1B, CKB, CKM, CYP3A4, ERBB2, PTPRC,
IL1A, ST8SIA2, F8, MPO, NCAM1, FCGR3B, CD40LG, PLAT, BCL2L2, BCR, SYK, AKT1, PLG, CD22, PIK3CD, PIK3CA, LOC102723407, CTLA4, F10, EGFR, MCL1, TET2, ANPEP, IFNA17, PIK3CG,
CLEC1B, ACE, TGFB1, B2M, DGKE, PIK3CB, IL4, MME, CCL2, IFNA5, IFNA8, IFNA7, IFNA6, IFNA10, IFNA21, CXCL10, IFNA4, IFNA16, IFNA14, IFNA13, SRSF2, F2R, ITGA2, CD7, IL17A,
ETV6, P2RY12, HDAC9, PARP1, SERPINE1, STX2, STAT3, IFNB1, CFHR1, IL18, PIK3C2A, CCL5, GATA2, KDR, CALR, FCGR1A, IL7, CCL3, CD2, PPBP, PDCD1, FOXP3, AFP, NPM1, CD52,
TNFSF13B, TFPI, ATP4A, RBM8A, ATP12A, TNFRSF8, TLR4, DNMT3A, CD28, CD40, FLT1, NRAS, MYOM2, SDC1, FCGRT, NBEAL2, IL3RA, U2AF1, SRC, PRF1, NPPB, ITGAM, CFB, MYC, IDH1,
KITLG, KRAS, CD79A, CD55, TLR7, CFI, CFHR3, BRAF, PGF, IL15, NFKB1, PDGFRB, CXCR4, TMPRSS2, STAT1, CD27, ICAM1, PSMA7, ASPG, IDH2, BCL2L11, INS, STAT5B, CD59, TLR9,
PRTN3, TRIM21, JAK3, SELPLG, FCGR2B, MYD88, CD47, PDGFRA, SERPINF2, REN, ANXA5, ALK, PECAM1, FUT4, CD79B, BRCA1, CCL4, EZH2, VCAM1, FN1, IL2RA, ZFPM1, PLCG2, IKZF1, CASP3,
CXCL12, BCL6, UNC13D, CR2, F9, TNFRSF9, CDK4, CD80, PAX5, AGT, SELE, PPIG, POU2F3, IFNAR1, IL5, STX1A, CD68, CRBN, GZMB, PMAIP1, ITGAX, CEL, ATM, GFI1B, RHD,
TLR2, PTPN11, C4A, STAT5A, F11, CD86, CCND1, TYK2, RET, PIK3C3, MATK, PXDN, TFRC, PXDNL, SIRPA, BAX, IL13, CEBPA, LCK, SLAMF1, CYCS, ZAP70, TUBB, MDM2, CPB2,
FASLG, FOLH1, CXCL9, RARA, EGF, KNG1, C5, ERVW-1, CD209, CEACAM5, ELANE, PTEN, NAAA, MECOM, SPN, TLR3, ZRSR2, CFHR5, CHIT1, BRCA2, STX11, UGT1A7, CD36, STIM1, FLT3LG,
CDKN2A, CSF3R, TNFRSF13B, DNTT, CSF1R, MGMT, SSB, BRD4, UGT1A4, FURIN, SETBP1, PROCR, MX1, HIF1A, UGT1A8, XPO1, SCARB1, MB, UGT1A1, UGT1A6, BCL2A1, FGF2, SCARB2, STXBP2, UGT1A10,
ESR1, ACTB, LYN, IFIH1, SLFN14, ABCB1, HSP90AA1, PARP2, H3-3B, C4B, GAPDH, KLK3, ENG, ITGB2, H3C12, HSP90AB1, DPYD, KMT2A, MTHFR, IL7R, HLA-A, H3C13, H3-5, H3-4, CD63,
CD247, HDAC6, WT1, IGF1, SBDS, SELL, WIPF1, SERPIND1, SLAMF7, LRBA, CD163, ENTPD1, JUN, TNNI3, IL9, CEP70, ADA, TNFRSF17, CD44, HAVCR2, FGFR1, THBS1, FCER1G, ANGPT2, SST,
IRAK1, MBL2, HDAC1, SERPINF1, P2RY1, ENTPD3, NLRP3, ENTPD8, HAMP, CYP2C19, FLT4, IRF3, B3GAT1, TEK, GYPA, ERVFRD-1, ERV3-1, CD1D, TYMS, C1S, PDCD1LG2, IFNL3, CD1C, IL6R, MPIG6B,
ICOS, PIGA, CASP8, STAT2, CASP1, CYP2C9, TTR, SH2B3, FGF7, CP, ACTN1, CD69, SERPING1, NFE2, CXCL1, ABCG2, CDC42, MAPK3, MMP9, XIAP, IGF1R, MMACHC, NOTCH1, FANCA, BRD3,
FGF4, SENP8, CCR5, DDX41, DHFR2, CHEK1, EDN1, CTRL, MYH14, TUBB1, CD1E, IL22, HGF, CD1A, CCR7, PDPN, CD1B, BRD2, CD276, FLNA, HMGB1, DHFR, LYST, ITK, LAMP1,
CSF1, ANGPT1, IKZF3, IRF4, LAG3, CTNNB1, HDAC2, TERT, GNE, CYP2D6, SNRNP70, POMC, TPMT, TNFRSF13C, CFHR4, SPI1, BRDT, FGF6, IRF7, HPSE2, FGF16, GPRC5D, FGF3, FGF10, CASP9,
FGF18, FGF5, FGF20, IL1RN, WDR1, FGF17, RUNX1T1, FGF22, VTN, IDO1, RTL10, FGF9, FGF8, CDK9, TNFRSF1A, DOCK8, MUC1, FIP1L1, KLRK1, TLR8, C5AR1, NTRK1, SH2D1A, SAMD9, IL2RG,
CD48, IL1R1, CD70, CXCR3, HLA-B, MASP2, HDAC11, CXCL13, VAV1, AXL, DNMT1, SERPINA1, FBL, DKC1, STAG2, FAS, RAD51, RAG1, PLAU, ERBB3, ITGAE, AR, MET, TNFRSF4, TBX21,
ARPC1B, PHF6, C1R, CFP, G6PD, RAG2, HLA-DRB1, PGR, TPO, APOC3, AVP, ITGAL, RASA3, GATA3, EPRS1, FGA, RHOA, PTGS1, TAL1, CD9, MLLT3, KLF1, PALB2, CDH5, EPOR,
CARD11, BIRC5, CHEK2, BSG, CDK6, HDAC3, CYP3A5, CLEC4M, DIAPH1, DPP4, NOS3, TG, CYP1A2, STUB1, TNFRSF25, PTGS2, CTSG, NF1, MAP2K1, WEE1, WASL, KDM1A, AGTR1, HRK, CDA,
ITIH4, ADAM17, CCL11, IL33, TNFRSF10A, NFKBIA, FKBP1A, RNASEH2A, LTA, UBA1, ICAM3, FERMT3, GTPBP1, CXCR5, ASGR1, CDKN1A, COL18A1, H6PD, RNASEH2C, CBFB, RPS6KB1, HOXA11, SAMD9L, LMO2, EP300,
TNFAIP3, TIA1, ITPA, CDK2, CYP2C8, MYB, AURKA, LTF, DNAH8, TINF2, CD24, RNASEH2B, SOCS1, TBK1, TYMP, PLK1, SMPD1, FYN, ISG15, MAF, CYBB, CYP19A1, AGO2, RPS14, CD81,
MAVS, FYB1, TLN1, CDK1, RASGRP2, DIABLO, MASTL, CGAS, CR1, MYH11, PTH, UGCG, PADI4, SAMHD1, A2M, CEACAM8, APOE, MYH10, CCR2, RAB27A, GABBR1, PLEK, HSPA4, EIF4EBP1, CD200,
TCIRG1, PLEK2, HLA-G, CCL17, SH2D3A, EVPL, MASP1, KLRC1, SPP1, UGT1A9, TNFSF11, CD37, OXT, CXCR2, CD109, RTEL1, FCRL5, RAF1, ERBB4, BCL2L10, CXCL11, VASP, IKZF5, SAA1, PRKDC,
LCN2, ERCC1, CLEC12A, PTPRJ, TBCE, IFNL1, APOA1, ROS1, CDH1, CXCL2, MAPRE2, GFI1, TNFSF10, DCK, ORAI1, HDAC8, CTSL, RPS19, H2BC21, NHP2, STIM2, MMP2, IRAK4, H4C6, SIRT1,
TLR1, AFF1, SLCO1B1, NUP98, ORM1, CHAD, CCNL2, ADA2, ARG1, DEFB1, IFNAR2, IRF5, CREBBP, RAD51C, SAA2, HMOX1, ANXA2, TCL1A, ENO2, BCHE, CTSB, IDO2, H4C7, ORM2, NUTM1,
TRAF6, NUDT15, CFHR2, TNFRSF10B, TLN2, ACP5, NAMPT, CST3, TK2, SLC35A2, ATR, ITGA4, HDAC4, ABCG8, SLC2A1, APAF1, VEGFC, NRP1, TACSTD2, CD58, GP5, KLRD1, TIGIT, STAT4, RO60,
LCP2, TCF3, EIF2AK2, CISH, FGFR3, ACVR1, UGT2B7, CLEC5A, HSPD1, THY1, AIRE, HDAC10, AP3B1, NT5E, CALM3, RASGRP1, PROC, DNAJC21, CCL7, MYCN, PRL, HBB, IRF1, HEXIM1, IL17F,
KMT2D, NOP10, IL18BP, APOB, HOXA9, SIGLEC1, PSAP, AAK1, CXCL5, F5, IL4R, CYP2B6, GSK3B, MDM4, FOLR1, C3AR1, ERCC6, TCL1B, LEP, BIK, MAGT1, CFL1, ANXA8, ALPP, RELA,
FANCC, IFITM3, CALML5, SLC35A1, GPX2, ITGB1, HLA-C, PRDM1, EIF2AK3, CALML6, CALML4, ABCC2, CALML3, ETS1, MIF, SOCS3, STAT6, IFIT1, GINS2, HAVCR1, IRF9, GPX3, MOG, NLRC4, CFL2,
IFNGR1, PPARG, CCL22, CHGA, ADAR, CNOT11, TP53BP1, CDK12, GPX7, FLI1, CCL18, TOP1, KDM6A, FANCD2, KRT7, HAX1, SETD2, GRB2, GPX5, GPX6, GPX8, CTSS, BCORL1, SRP72, KLKB1,
TLR5, TREML1, PTAFR, PROM1, FGF13, REL, OAS1, IKBKG, PIK3R1, SLC29A1, CCL20, CDAN1, HPRT1, CCR6, EIF4E, SMN1, CCR1, IL16, IL10RA, IL11RA, JAM3, CD74, ABCG5, NR3C1, CTAG1B,
NEU1, TRAF3, ATP7B, CD3E, SLFN11, KDSR, HRAS, LPL, TCHP, VEGFD, PSMB8, AURKB, PSTPIP1, PLA2G2A, CCRL2, TIMP1, MEFV, GSDMD, COLEC10, MEIS1, FANCG, DLL3, CDKN2B, EWSR1, BECN1,
PBX1, MAGEA3, NOTCH2, CRH, HMGCR, PTPN22, PRSS2, VEGFB, RSAD2, FOXO1, ITGAV, ALPI, MAOA, CASP10, UGT1A3, GZMA, BAK1, HSPA5, FOXO3, FOS, LIG4, APCS, BOK, SH2D3C, H2AC18,
BLK, GLB1, LGALS3BP, ASGR2, TSC2, NCR1, ARID1A, H2AC20, UGT2B15, MYL9, MAOB, NUP214, SMN2, UGT2B17, CDKN1B, AGTR2, PPP1CA, STX19, CBL, SLCO1B3, GUSB, MRC1, AICDA, TBXA2R, FGFR2,
IKBKB, MRTFA, BMF, CD99, ATRX, ARG2, PARN, FCER2, RABIF, CFLAR, PCNA, CCL19, AK2, G6PC3, ALPG, CRKL, CTRB2, NOD2, AOC3, PDGFB, ANXA1, CX3CL1, CTRB1, HLA-E, LOX,
HCK, AIM2, CD83, AZU1, ICAM2, XDH, FADD, TGFA, UNC93B1, PAPPA, BIRC3, GSTP1, AMBP, BLNK, UGT2B10, C1GALT1C1, UGT2B28, H2AX, XRCC1, INSR, EGR1, SYP, TLR6, RUNX2, KAT2B,
E2F1, UGT2B11, PRKACG, SSTR2, CMA1, UGT1A5, EPCAM, EPAS1, CD99L2, ANGPTL3, WRAP53, UGT2A3, UGT2A2, PMEL, BBC3, FGF1, LDLR, GCG, C1GALT1, PSMB9, ANO6, CEACAM1, MLH1, PRKCB, CD207,
DNMT3B, NELFCD, IMPDH2, UGT2B4, MTR, DHX58, RAD50, IL2RB, CXCR1, JAG1, IL21, DICER1, ACTA1, PLA2R1, DCLRE1C, SMAD4, CTC1, CDKN3, TNFRSF1B, CCR3, PARP3, PCSK9, ST3GAL4, CCL8, ALOX12,
NPC1, MVK, PPM1D, FBXW7, CRLF2, USP18, ADAM10, SRP54, EDNRA, IL10RB, DEFB4A, IGF2, GNRH1, CCNT1, FER, MAPK8, PTX3, BLOC1S6, ZNF77, SLC19A2, NCF1, FANCB, NR1I2, CAV1, PTK2,
CAMP, CLU, NFKB2, APP, IL31, TALDO1, IRF8, RPL5, MSLN, C1QBP, FGR, XRCC6, ITGAD, ALPL, IFNGR2, CLEC4C, ELN, TNFRSF18, VCL, HLA-DQB1, LIF, IL6ST, SIRPG, SEPSECS, AGER,
LGALS9, RPTOR, PRKCA, XBP1, CCND3, RIPK1, MMP3, BMI1, KAT2A, HCLS1, OSM, COMMD3-BMI1, ERCC2, DNASE1, SLC47A2, FCN1, KRT20, PLCG1, DOT1L, TIRAP, PRKACA, CLEC7A, TXN, MAPK1, PRKACB,
CHUK, MLLT1, CDK7, ACKR1, LGALS3, TNFSF4, RPL11, FANCL, GART, SOX2, HSH2D, SERPINB2, HFE, IKBKE, IFNL2, RICTOR, RAD51D, RAC2, CX3CR1, ALAS2, SOS1, IFI44L, POTEF, RAP1B, CTTN,
PLAUR, APOL1, PKM, GYPC, AK4, TGFB2, CAGE1, TOP1MT, PCSK7, FEN1, SMC3, HRG, SIRT2, GDF15, IL21R, EPHA2, FCN2, MSN, MLLT10, RASA1, SMAD2, NHEJ1, MMUT, CD226, FANCF,
SPHK1, S100A8, CDH17, NOG, GSTM1, NFE2L2, B4GALNT2, CFTR, DEK, APOC2, CSNK1A1, TNFRSF11B, FCN3, TYRO3, UBASH3B, ABCC4, RUNX3, NAPRT, DDX53, SHH, MBP, TREM1, CADM1, ACKR2, TRIP10,
BDNF, STING1, OCA2, MMP8, SOX11, MSH6, ABCA1, GNLY, PI3, TAC1, CA9, VPS33B, IFI44, VIPAS39, LILRB1, UROS, CCND2, PCSK5, PDE5A, OGA, MALT1, TGM2, SULT1A3, MAPK14, MAFG,
PRKCD, MSH2, RAD21, ANK1, NECTIN4, CCL21, TNFSF9, RELB, KLRB1, KRT19, APLP1, SULT1A4, ERCC6L2, HSPB3, DHODH, CORO1A, RCOR1, GSR, FCAR, MICB, ENPEP, TBX1, NGF, BIRC2, CYP2E1,
GAST, PRMT5, FGB, RPL35A, TJP1, NOS2, ABCC1, IL12RB1, CSK, SMARCA4, CCNA2, FANCE, IGFBP3, IL15RA, IL37, SLC47A1, CLCN7, LY96, NLRP1, NCR3, RB1, NCK1, ATG5, CCNB1, IFITM1,
TBL1X, CUX1, KCNH2, ALDH7A1, NEDD8, NPPA, PDGFA, EML4, IL13RA2, MMP1, LOC102723996, CCNA1, LRP8, OAS2, FANCM, FLNB, HPSE, CD244, NCOR1, GSN, IFI27, LDHC, BGLAP, GP2, HLA-DQA1,
EZR, GPC3, NPC2, LGALS13, F12, EXOSC10, RAD51B, RPS6, SMC1A, CCN2, NAALADL1, JAGN1, PMS2, FITM2, KEAP1, IFNLR1, POU5F1, SNAI1, SLCO6A1, CENPV, BACH2, FHL2, ETNK1, SLX4, CYBA,
B4GALT1, NQO1, GPIHBP1, LGALS9C, TSHR, CIITA, LBP, F11R, RPS6KB2, STK11, CD177, SUCO, TPM4, NPHS1, CREB1, ASZ1, ACHE, BCL10, CASP7, ORAI2, ESM1, SHC1, CCK, ST3GAL1, LGALS9B,
S100A12, GAS6, BARD1, CDC25C, VKORC1, SCIN, NCOR2, ICOSLG, MMADHC, KLRC2, ACR, NSD2, SPHK2, CALCR, USB1, PRSS57, CBFA2T3, DUSP5, LAT, ADIPOQ, YARS2, SLC19A1, NCF2, RIPK2, TXK,
TOP2A, GNAQ, FOLR2, LMF1, IFIT3, KLF4, HOXD13, DPP8, DKK1, BMP4, GADD45A, PCTP, CYP2A6, SMAD9, FOXG1, SMARCB1, SEC23B, DNASE1L3, RRM1, GRP, LSM2, RDX, AHR, ZBTB16, RPS24,
INPP5D, KAT6A, IGLL5, GLI1, BTLA, NOTCH3, FGG, SLC28A1, BANF1, IKZF2, SUZ12, BST2, ORAI3, PFN1, RBM15, OAS3, FOXO4, SLC22A8, CAMLG, SMAD3, LAMP2, SPARC, LRP1, ULK1, TREX1,
TNFRSF14, NCR2, DNAL1, DPP9, EOMES, BMX, MPP3, ATP7A, HPX, CARD9, IFIT2, CD72, ATG7, HBEGF, MLST8, NCF4, ENPP3, ABCB4, GNA13, TOR1A, GOLGA4, WASF2, PIM2, PTPN6, ALDH18A1,
MLKL, TGFBR2, TSLP, INF2, HBE1, RHCE, PNP, OCLN, KCNA3, DLL4, PTPRN, GLS, ACVRL1, SLC28A3, MAPK8IP1, PPP1R12C, MS4A1, PARG, FGFR4, DNM2, DUSP1, TBXAS1, KMT2C, DNASE2, EEF2,
VIP, LY9, ITPKC, LMBRD1, TNNT2, STK4, KLF2, MEN1, CEBPB, C4BPA, HMGA2, PRKG1, WASF1, DSG1, BCL11A, MARK3, PGM3, NES, CCNE1, ARPC2, F13A1, CXCL16, PVR, TGFBR1, ACBD5,
DAXX, NFATC1, PPARA, CDX2, RIPK3, PPIA, TGFB3, ARAF, TYR, C5AR2, EPHA1, HLA-DRA, TBP, MAFK, FANCI, SERPINA5, TIMP2, AFDN, SLC37A4, CYP1A1, PTGIR, PTHLH, SQSTM1, RPS17, RPS26,
AKT3, XRCC5, SMARCAL1, S1PR4, BMPR2, MAD2L2, RAB5A, TNFSF12, GATA4, PROS1, HBD, DROSHA, PSMB10, IL17RA, SFTPD, GBA2, TYRP1, HDAC7, DMD, CD3G, TPX2, NTRK3, NUCB1, CDR2, EIF6,
DDB1, DDX3X, KRT18, MAP3K8, GLS2, GSPT1, ABCB11, KLRG1, LYVE1, SRGN, TRADD, SNX11, CES1, S1PR1, PTK2B, NSD1, RHEB, CHD4, IGFBP2, TET1, TTC7A, EEF1A2, FOXM1, SNCA, RASA4,
CTCF, CYP17A1, WHAMM, HNF4A, HSPA8, SMIM3, LDHAL6B, NUP210, CPB1, TMC6, COL17A1, CREM, IL12RB2, RPS29, NFATC2, PEAR1, RNASEH1, PDGFC, CDH2, PGM1, ZNF274, CD3D, INSM2, KIR2DL1, CLEC11A,
LDHA, HRH2, VIM, LRP2, SDHB, GNAS, PTMA, GAD2, RRAD, NKTR, CCNT2, CCR4, SIRT6, ADORA2A, FOXN1, NANOG, RGS18, CUBN, GFAP, ADM, CD93, SLC22A1, TYROBP, IL4I1, LEF1,
MAPK12, ASAH1, PLB1, HTR2A, FOLR3, PFN4, HS3ST1, ESR2, RPS10, GLA, MAP1LC3B, GNA11, COL1A1, MCFD2, MAP3K5, PFN3, SRF, FLNC, S1PR5, TRIM25, S100B, KIR2DL3, NR0B2, KIF5B, HNMT,
CDKN1C, NKX2-1, GC, ABL2, HSPB1, ERCC6L, UMPS, MYSM1, AOX1, MUSK, ERN1, BID, PEPD, AMH, CLDN5, CDC25A, NR3C2, KIR3DL1, ARRB1, HSP90B1, CXCL3, GPNMB, SIRT3, MFGE8, SLC7A7,
NRG1, EEF1A1, IGFBP7, DBT, PRAME, CRISP1, ESAM, IZUMO1R, CXADR, MCAM, EDNRB, PSMB5, AKT2, PTCH1, ACKR4, PAX8, JAG2, NPTXR, ATF3, AKT1S1, RAPGEF1, SOS2, CYP27A1, PLCE1, SNAP23,
TMBIM4, IL1RAP, BMP2, ITPR3, PKHD1, MAPK8IP2, DYRK1A, PMM2, VAMP8, GYPB, TSR2, P2RX1, GGH, XRCC4, SSX2, TWIST1, TIFAB, COL4A1, IGLL1, PSMA3, ASXL2, KRT5, HOXA10, SALL4, S1PR3,
LIPA, CARMIL2, RPS6KA1, MBTPS1, HSPB2, PTS, CLEC4G, NOD1, HPS3, MT1E, RNASE3, EPB41, APOA5, CSH2, CUL4A, BRIP1, IFNK, MYOG, ALG8, RBBP8, CXCR6, UCHL1, QRSL1, RC3H1, FECH,
LY75, MAPK13, SERPINA10, IL26, ADK, GOT1, LRP4, WNT5A, NEFL, LY75-CD302, CA2, TNFSF18, CTSD, PYCARD, MYBPH, LMNA, PLA2G4A, IL18R1, SMARCA2, HPS6, ODC1, OPTN, IL19, TRPC6, CNTNAP2,
GAK, SLC46A1, MERTK, PNLIP, SPAM1, NKRF, S1PR2, GDF2, CENPB, SLC44A4, H1-0, CETP, BAD, LDHAL6A, HTRA2, MAPK11, MMP14, PIGG, COMT, CRISP3, CRISP2, GPR135, TFR2, IFI6, PTGER4,
CYP2C18, CANX, MMP7, SDHA, TPH1, TRNT1, SLC28A2, RBMS2, TRIM24, ETS2, S100A9, ITPR1, MMAA, MAFB, PRODH, SIGLEC10, LRP5, CLEC4F, PPP6R3, YARS1, ITGA5, BCL3, WDR18, SOD2, TIE1,
HADHA, GZMM, JMJD6, ROR1, TCN1, TRAT1, MAMDC4, TTN, CKS1B, RRM2, DUSP22, COL8A2, CCR9, MAPT, IGFBP1, SP1, ACTG1, CD6, ILK, C1QA, PSMB4, KCNN3, TICAM1, CCR10, MTRR,
IRS1, F13B, DUOX2, YWHAZ, MAGEA4, TRAF1, IER3, VPS45, AKR1C3, XAF1, HS2ST1, GYPE, TRIM33, NTRK2, PSMG3, GH2, NR1H4, SMO, ATF6, LIPG, AIF1, NPHS2, SLC22A12, PAK4, BIN1,
TK1, AREG, TOP2B, SH2D1B, PDGFD, PML, CCL26, CTPS1, SLC44A2, SETD1A, MAP2K2, VDAC1, FUS, IFNE, CNDP2, BUB1B, CBS, IFNW1, PARP9, HJV, DAPK1, OASL, RPS15, AMPH, SLC40A1,
AP2M1, PHGDH, HSPA1B, NSD3, RTN4R, B3GALNT1, CDK5, RABGGTA, PXN, PSEN2, BSX, CHI3L1, LGI1, PLEKHG4, KDM6B, MAGEA1, LYL1, DUOX1, LMNB1, RAB4A, FPGS, SLC22A2, SMAD7, QPCTL, ID3,
DAG1, EXO1, FGF23, HBA2, POMP, CCNH, HLA-DPA1, ALCAM, IRAK2, DDIT3, XRCC3, CCL24, ALAD, SDHC, CSNK1E, TFEB, CSH1, RAB11A, ARNT, THSD7A, IGBP1, SPTB, IL32, SF3B1, ESCO2,
CCL13, RETNLB, GOLPH3, SP100, MST1R, PSIP1, NUCLEOLIN, SUMO1, PSMD5, TRPM7, GDNF, IL24, PIK3R2, CHD7, PRKCQ, SPDL1, DOCK2, VHL, MAPKAP1, GOT2
